# ZNF317 (zinc finger protein 317)

Organism: Homo sapiens
Source: ChEA3 tissue library, endocrine glands
Content: genes co-expressed with the factor in samples of this tissue

Co-expressed genes (300):
RLF ZNF35 NUP58 NEU1 WDR49 PPP1R15A KPNA4 KYAT1 EIF5A2 GAPVD1 ARL5B TAF9 ATG14 TEX10 RPL12P24 OSTM1 ELL MAP3K19 HMGB1P14 RASAL2 ODC1 MXD1 RNF114 TAF5 GLA
CHRM4 ALKBH1 M6PR PLD6 GEM ZBTB11 MAP7D2 TET3 ZNF433 TMEM38B RP11-14I17.1 MTND4P32 ATP6V0D1 RBM24 RPL7AP65 ZFYVE1 TCF24 ADNP2 NUFIP2 ADCY10 ZNF878 LSMEM1 RPL21P121 LAMP2 LCORL
SAMD8 NEMP1 RRAGD ADAM20 PEA15 ZNF441 RP11-392O18.2 CTD-2410N18.5 PPM1AP1 RP11-393I2.2 CTD-2540L5.9 PUM1 ZBTB34 AKAP17BP MTND5P26 MARK2P8 CBARP ILRUN ARL8B SHOX2 UBXN7 PI4K2A TUFT1 MARK2P17 HEXB
ZNF887P POU5F1P4 LINGO3 BAG4 TRPM7 RCOR1 SLC3A2 RP11-767N6.2 RP11-45M22.4 SOCS4 C4orf46 ZFYVE26 OVGP1 LY96 WNT16 CBL DNA2 SEC61A2 ZNF44 MEX3C ADAM11 RP11-456P18.2 HACD2 HRH1 RP11-18B3.3
RBM15 PEX13 RAB8B DDX6 DIAPH3 HASPIN NUP153 GAS2L3 AP5Z1 ZNF670 POU2F1 ZNF207 FLCN ZNF654 AC006539.3 ZNF300 LIN54 SLC7A5P2 LYPD1 WDR26 FBXO33 PPT1 EAF1 DMRTA1 PPM1D
GNL2 MIA CELF1 DOHH WDR47 ZNF292 MKLN1 RBM27 DLX2 RP4-814D15.1 MYSM1 YES1 CCNT1 IFRD1 SNX8 MTCYBP32 ELK1 SBNO1 ATAD2 EIF5 NFKBIB FREY1 TOPORS LGALS8 CTD-2561J22.2
SRFBP1 RP11-575G13.2 ZNF473 KIF24 USP36 ZNF367 TAF2 WIPF2 CTBP2P8 GBA1 CCDC83 SIRT1 UBR4 POU4F3 YWHAG RRN3 ARL13B CHD1 AC004980.10 ATP6V1B2 AGFG1 CDK2 UBQLN1 AL590235.1 POLR3D
MTATP6P19 CBX5P1 E2F1 LZTFL1 QSOX2 GPR3 MFAP3 RC3H1 RP11-18B3.2 ADAM21 MIPEPP1 CLK3P2 HAUS2 VGF KLHL26 MIMS1 CTD-2114J12.1 SGPP1 KLHL11 RHOQP1 B3GNT5 ZNF844 PLEKHF2 ZSCAN20 MED26
RPL23AP30 SNAPC1 RELT ZNF695 OR2L1P RB1CC1 TSC1 LHX4 RAD18 TXNL4B GHC-602D8.2 RP11-753G20.2 TFAP2E PDC SLC7A5P1 VCPKMT AMH THAP12P3 ASH1L RPP30 NCR3LG1 RNF185 CLTC RALGAPA1P1 EZH2
RP11-1070B7.3 ACER3 TOX4 MTPN AC007279.2 MCM7 SENP1 NPAT SLC23A1 PVR TMBIM6 CSAG1 PVRIG2P ZNF322P1 CDKN2AIP C5orf34 MAGEA2 CHUK SRP72P2 CLDN19 PPRC1 ATAD5 RP11-417N10.3 FUBP1 RBBP5
COX6A1P2 ETF1 CH507-236L23.2 CH507-338C24.2 RP11-320L11.2 SPATA31F1 ATP6V0E1 RP11-737O24.3 CDC25A KHDC4 UTP23 OCLM RBL1 TOP3A E2F3 DTL GPC5 TRHR FERMT2 DPPA2P2 CKS1BP3 ZSCAN22 KIDINS220 MAGEC2 REM2
TMPRSS15 RHEB MEP1B CD300LB LATS2 AC004980.7 MTCO2P19 PRDX3P3 VMA21 DVL2 AOC2 MAGEA12 FANCB SCML1 MOB1A CCDC17 SDCBP SLC19A2 C2orf66 AMD1 MAGEA2B GPNMB DYRK3 ZNF324 SAR1A
